Organism: Danio rerio
Source: Alliance of Genome Resources curated wild-type expression
Aspect: zebrafish anatomy

Genes expressed here (1):
- sema3d (sema domain, immunoglobulin domain (Ig), short basic domain, secreted, (semaphorin) 3D): (Pharyngula:Prim-5, RNA in situ) PMID:9915572

Structure: migratory trunk neural crest
Migratory trunk neural crest population that develops from premigratory trunk neural crest. This group of neural crest has undergone ectomesenchymal transition and delamination.
Identifier: ZFA:0007093
Parent terms: is a trunk neural crest; is a migratory neural crest
